Organism: Danio rerio
Source: FishEnrichr library GO Biological Process 2018
Set type: genes annotated to a Gene Ontology biological process

Genes (17):
- abcb7 (ATP binding cassette subfamily B member 7)
- atp6v0d1 (ATPase H+ transporting V0 subunit d1)
- bdh2 (3-hydroxybutyrate dehydrogenase 2)
- fbxl5 (F-box and leucine rich repeat protein 5)
- fxn (frataxin)
- glrx3 (glutaredoxin 3)
- hamp (hepcidin antimicrobial peptide)
- hmox1a (heme oxygenase 1a)
- hmox2a (heme oxygenase 2a)
- hmox2b (heme oxygenase 2b)
- htt (huntingtin)
- iscub (iron-sulfur cluster assembly enzyme b)
- scara5 (scavenger receptor class A, member 5 (putative))
- slc40a1 (solute carrier family 40 member 1)
- tfr1a (transferrin receptor 1a)
- tfr1b (transferrin receptor 1b)
- vma22 (vacuolar ATPase assembly factor VMA22)

Set: iron ion homeostasis (GO:0055072)
